Organism: Homo sapiens
Source: DisGeNET, all sources
Class: Disease or Syndrome

Score below 0.1, mostly text-mined (14):
ANGPT1, ANGPT2, VPS51, COL1A1, SERPINB2, PLAT, PLAU, PLAUR, PLG, PLOD2, TEK, TIMP1, TM7SF2, VEGFA

Disease: Lipodermatosclerosis
UMLS: C0406500
